MIOS
Homo sapiens, miEAA, miRTarBase mature

microRNAs (2):
hsa-let-7b-5p, hsa-miR-98-5p
